Organism: Mus musculus
Source: MSigDB 2026.2.Mm, Mammalian Phenotype Ontology

Members (6):
Dock7 Hcfc1 Slc45a2 Snai2 Fscn1 Fgfr2

Gene set: MP_DECREASED_SKIN_PIGMENTATION
visually detectable dilution of pigment present in the skin
Exact source: MP:0011627
